# FOXR2 (forkhead box R2)

Organism: Homo sapiens
Source: ChEA3 tissue library, breast
Content: genes co-expressed with the factor in samples of this tissue

Co-expressed genes (300):
HMGB1P46, RP11-15D14.2, RP3-419C19.2, PGAM3P, RP11-511B23.4, GAPDHP24, SETP7, RP11-123J14.1, PHKBP2, RP4-590F24.1, CTC-498M16.3, RP11-529G21.3, RPL36P19, NXPE2P1, RP11-536C10.21, CCT4P1, RP11-758G22.2, OR5B17, RPS15AP27, RPL36AP55, RP11-252O18.3, RP5-1166A24.1, SMARCE1P6, AC009506.2, SCGB1D1,
RPS27P14, MESTP1, AGAP14P, HNRNPA3P14, BMS1P9, RPL31P12, RP11-46B11.2, AC073410.1, RP11-486O13.3, CT45A7, CH507-42P11.1, OR7E16P, OR7E31P, RPS27AP2, EIF4EBP1P1, GS1-115G20.2, EBAG9P1, GTF2IP9, PCDHA14, PPP1R14BP2, TMEM252, RP11-486G15.1, ZNF839P1, AC005822.1, CSNK1A1L,
AC133551.1, RP11-757F18.3, AC005307.3, AC012065.5, MTCYBP23, BP-2171C21.6, AC138517.4, GOLGA8O, RP11-321A17.3, FBXW11P1, RANP8, GAPDHP76, RP11-351I21.7, GUCA1B, FOXD4L6, RP3-423B22.5, RP11-120B7.1, RPSAP43, AP004290.1, ADCK1, RP11-293F5.8, ZNF816-ZNF321P, H2AP, KRT18P5, SUGT1P1,
KRT8P15, AC055733.1, IGHV3-38, KRT18P21, TMX2-CTNND1, C3orf80, DUX4L9, CTA-313A17.3, PNMA3, EIF3LP2, RPS3AP6, KRT18P48, PLA2G12AP1, GJA9, SNHG28, CTD-2299E8.1, RP11-136C24.3, NAP1L4P1, ZNF679, HMGN1P24, AC011530.4, RPL29P30, TAS2R5, CH17-260O16.1, MAFIP,
CTD-3162L10.5, NRG3, RP11-215A21.2, MAPK10, PIWIL4, CTD-2158P22.1, RP11-428L21.2, RP11-190G13.4, SLC4A11, RP11-8H2.1, HMGA1P8, ATP6V1G2, RANP6, GDI2P2, HSPE1P4, CTD-3105H18.16, RYKP1, BANF2, RP11-488L18.3, LRRC66, OR7E116P, DTX4, ZNRF2P2, GALNT13, RAC1P4,
RP11-214K3.25, AGAP13P, RP11-257K9.8, RP11-715J22.1, TTC31, RP11-466F5.3, SPMAP2L, ADAM5, SMYD4, RPL12P33, GLRA1, KRT18P61, RP1-47A17.1, RP11-1217F2.1, C16orf82, AC112229.1, RP11-274B21.13, YWHAZP6, THAP12P7, RP5-875O13.6, COX20, MMP23B, RPL12P13, THAP12P1, RP11-187C18.4,
RPSAP15, AC007163.1, RPL5P18, PPOX, KDM4C, UPF3AP1, GDPD1, ABCD1P2, LENG9, HNRNPA3P10, DCLK2, LIPN, TTLL2, STPG4, RP11-561C5.4, CCDC39, RP11-894J14.5, RP3-406A7.1, MCHR2, LRRC71, RPL5P24, ARL16, GPR143, HSP90AB4P, PDE6C,
KCNK7, CTD-2583A14.10, SLC25A41, RP11-216N14.7, RP11-175P13.3, ST6GALNAC3, ZNF717, PAK5, AC011933.2, RP11-261C10.7, RPL32P34, CTB-75G16.1, DADB-127H9.10, RP11-296A18.5, RPSAP23, CH17-296N19.1, ITPRID1, RP11-849H4.2, PCDHB9, ARHGEF11, RP1-273G13.1, AC009487.6, ZFYVE27, NUTM2E, RP11-346C16.2,
HDX, SPAM1, CSRP3, OSGEPL1, DNAH1, KCNN4, ZG16B, CDK4P1, SPDYE15, SPDYA, TAS2R4, NLRC4, AC000095.12, NARS2, KCNJ1, GOLGA7B, DAMA-236L13.20, PKD1L1, ELL2P1, AC159540.14, MPP3, AFG2B, FBXL13, GNRH1, ZNF343,
RNF183, AC004951.5, FAM86FP, ELOF1, PRDM15, RPS20P24, UQCC4, H1-12P, CACNA1F, FAM110D, GBA2, ASTE1, ZNF775, FAM86B3P, AMY1A, ZNF425, PDIA3P1, AC084219.2, SPDYE8, RP11-927P21.5, ZNF426, CD180, MTCO2P22, RP11-19P22.6, APOBEC3H,
KCNQ2, GFY, LL22NC03-84E4.13, TP53TG3F, RAB11FIP1P1, AC005014.5, CTD-2197M16.1, PPP1R9A, RP11-64D22.1, SYT6, RADIL, ADGRE3, ZNF658, MTATP6P21, AL022344.2, ZNF767P, DMD, USE1, IGLV3-26, TMEM125, HSD11B2, TRBV22-1, SMNDC1, OR10A2, ENPP7P13,
OR4F1P, IFNNP, WBP1LP10, MTCO3P41, RP11-241I20.1, CCNI2, AC009500.2, OR7E1P, SUB1P2, RP11-435I10.6, RP11-2L13.1, DNM1P49, RP11-350G8.4, RP13-34L8.7, LMAN1L, RGP1, RP11-467J12.2, RP11-335E14.1, RP11-451O13.1, FRG2DP, RP11-645C24.4, RP11-431K24.2, AC114755.4, CTC-431G16.3, SIGLEC18P
